# CHD2 HepG2 hg19

Organism: Homo sapiens
Source: Enrichr library ENCODE TF ChIP-seq 2015
Set type: target genes near binding peaks of a transcription factor in ChIP experiments
Resource: http://genome.ucsc.edu/ENCODE/downloads.html

Genes (1999):
AARS2, AASDH, AASS, ABCA1, ABCA11P, ABCA17P, ABCF3, ABHD10, ABHD12, ABHD2, ABHD5, ABHD8, ABITRAM, ABLIM3, ABT1, ACAD11, ACAD9, ACBD5, ACER2, ACIN1, ACKR3, ACO1, ACOX3, ACP2, ACP6,
ACTA2, ACTL6A, ACTN1, ACTR10, ACTR3B, ACTR5, ACTR8, ACYP1, ADAM22, ADAT1, ADCK5, ADGRF3, ADH5, ADM, ADPRM, ADSL, ADSS2, AEN, AFG2B, AGA, AGAP2-AS1, AGPS, AGTRAP, AK3, AKAP10,
AKAP17A, ALDH18A1, ALDH1L1, ALDH4A1, ALDH6A1, ALDH7A1, ALG12, ALG13, ALG14, ALG2, ALG5, ALG8, ALKBH1, ALKBH4, ALKBH5, AMACR, AMDHD2, AMPD2, ANAPC1, ANAPC10, ANAPC16, ANAPC2, ANGEL1, ANKEF1, ANKRD2,
ANKRD27, ANKRD31, ANKRD36B, ANKRD40, ANKRD46, ANKS1A, ANKS3, ANKZF1, ANTKMT, AP1M1, AP2M1, AP3B1, AP4B1, AP4M1, AP5S1, APBB2, APEX2, APMAP, APOA2, APOC2, APOE, APPL1, APPL2, AQR, ARAF,
ARB2A, ARF5, ARFGAP1, ARFGEF1, ARFIP2, ARG2, ARHGAP22, ARHGAP29, ARL2BP, ARL4D, ARL5B, ARL6IP1, ARMC10, ARMC7, ARMCX3, ARMH3, ARPC3, ARSK, ASGR1, ASGR2, ASNSD1, ASTE1, ATAD5, ATE1, ATF7IP2,
ATG16L1, ATG4C, ATM, ATN1, ATP5F1C, ATP5F1E, ATP5MC3, ATP5MK, ATP5PD, ATP6V0D1, ATP6V1C1, ATXN7L2, B4GALNT1, BACE1, BAIAP2, BANP, BBS1, BBS12, BBS4, BBX, BCAP31, BCAS4, BCHE, BCKDK, BCS1L,
BDNF-AS, BEND3, BET1, BIRC5, BLTP2, BLVRA, BMI1, BMP8B, BNIP3L, BORCS6, BPIFB2, BPNT1, BRAF, BRD7, BRF2, BRMS1, BTBD1, BTD, BTG2, BUB3, C11orf24, C11orf52, C12orf43, C12orf57, C16orf46,
C18orf32, C1D, C1orf220, C1orf35, C1orf52, C1orf56, C1S, C21orf91, C22orf23, C5orf34, C6orf52, C7orf25, C7orf57, C8orf76, C9orf78, C9orf85, CA9, CACUL1, CADPS2, CALM1, CAMK1, CAMK2D, CAMK2G, CAMLG, CAPN5,
CARD19, CASP4, CATIP, CATSPERG, CBFA2T2, CBLL1, CC2D1A, CC2D1B, CCDC117, CCDC121, CCDC137, CCDC138, CCDC148, CCDC15, CCDC171, CCDC174, CCDC175, CCDC34, CCDC51, CCDC66, CCDC69, CCDC82, CCDC85C, CCDC88A, CCDC9,
CCDC93, CCNA2, CCNB2, CCNT2, CCP110, CCT6B, CD248, CD2AP, CD40, CD46, CD63, CDADC1, CDC14A, CDC20, CDC25C, CDC26, CDC27, CDC37L1, CDC42SE1, CDCA7, CDH15, CDH2, CDK1, CDK5RAP1, CDKN1A,
CDKN3, CDPF1, CDS1, CDYL2, CEBPA, CEBPG, CEBPZ, CENATAC, CENPE, CENPH, CENPL, CEP126, CEP192, CEP20, CEP43, CEP55, CEP68, CERS2, CES3, CFAP119, CFAP44, CFAP46, CFAP53, CFAP57, CFAP90,
CFDP1, CGN, CHAC2, CHAF1A, CHAF1B, CHCHD4, CHD2, CHEK2, CHMP2B, CHMP5, CHPF2, CHPT1, CHSY1, CHSY3, CHTF18, CHTF8, CIAO2A, CIAPIN1, CIB2, CIP2A, CIRSR, CISH, CKAP2L, CKB, CKS1B,
CLNS1A, CLTA, CLTC, CMTM7, CNDP2, CNIH1, CNNM2, CNNM4, COA1, COA3, COA4, COA6, COCH, COG8, COMMD2, COMMD4, COMMD8, COMMD9, COPS4, COPS6, COPS9, COQ10B, COQ4, COQ9, COX16,
COX5B, COX6B1, COX7B, COX8A, CPAP, CPLANE2, CPSF2, CPTP, CREB3, CREB3L3, CRK, CRLF3, CRY1, CSNK1G1, CSNK1G3, CSTF2, CSTF3, CSTPP1, CTDSP2, CTNNAL1, CTNNB1, CTNNBL1, CTNS, CTSC, CTSH,
CTSL, CTTNBP2NL, CTU2, CUEDC2, CUL3, CWC25, CWF19L1, CXXC4, CYB561D1, CYC1, CYCS, CYP2W1, CYRIB, DAAM1, DAGLB, DARS2, DCAF5, DCBLD1, DCP1A, DCP1B, DCTN5, DCUN1D4, DCUN1D5, DDOST, DDX19A,
DDX21, DDX24, DDX31, DDX39A, DDX46, DDX60L, DEAF1, DENND1B, DENR, DEPDC4, DET1, DFFA, DGAT1, DGUOK, DHODH, DHTKD1, DHX15, DHX34, DHX36, DHX37, DHX40, DHX57, DHX8, DIAPH3, DIMT1,
DISC1, DISP1, DLST, DLX6, DMAC2, DMAP1, DMGDH, DMRT2, DNAAF11, DNAAF2, DNAAF5, DNAH6, DNAJB14, DNAJB5, DNAJB9, DNAJC1, DNAJC10, DNAJC17, DNAJC24, DNAJC30, DNAJC9-AS1, DNLZ, DNMBP, DNPH1, DNTTIP2,
DOK1, DOLPP1, DOP1A, DPAGT1, DPH5, DPH6, DPH7, DRAP1, DRC7, DRG2, DSC2, DSCR9, DTNA, DUSP10, DUSP5, DVL2, DYM, DYNC1LI2, DYNC2I1, DYNLRB2, DYNLT2B, E2F8, EAF1, ECD, ECE2,
EDC4, EEF1A1, EEPD1, EFCAB12, EFCAB7, EHD1, EHD3, EID2, EIF2AK2, EIF2B1, EIF2B4, EIF3D, EIF3E, EIF3H, EIF3I, EIF3L, EIF4EBP2, EIF6, ELAC2, ELF3, ELK1, ELL2, ELMO2, ELMOD1, ELOC,
ELOVL2, ELOVL3, ELP4, EMILIN1, ENDOV, ENKD1, ENOX2, ENPP7, ENTR1, EP400, EPAS1, EPG5, EPHA2, EPHB1, EPN1, ERAP1, ERLIN1, ERMAP, ERMP1, ERO1B, ESCO2, ETAA1, ETFRF1, ETV3, EXD2,
EXOSC1, EXOSC4, EXOSC6, EXOSC7, EZR, F2, FAF2, FAM111A, FAM120AOS, FAM120B, FAM149B1, FAM162A, FAM174A, FAM185A, FAM227B, FAM229B, FAM3C, FAM43A, FAM47E-STBD1, FAM50B, FAM86FP, FAN1, FANCI, FANCM, FARSA,
FAS, FASTKD1, FASTKD3, FBLN7, FBXL12, FBXL13, FBXO24, FBXO31, FBXO34, FBXO4, FBXW11, FBXW8, FDPS, FEM1C, FGF9, FGFR3, FH, FKBP10, FKBP8, FKBPL, FLAD1, FLII, FLJ13224, FLJ30679, FLJ32224,
FLNB, FLT3LG, FNBP1L, FNTA, FOXA2, FOXA3, FOXJ2, FOXK1, FOXN2, FOXN3, FOXP2, FOXRED2, FRAS1, FRG1, FRMD6-AS1, FRS2, FSIP1, FTCD, FTL, FUNDC1, FYCO1, FYN, G2E3, G6PC1, GABPB1-IT1,
GADD45GIP1, GALNT18, GARS1, GATB, GATC, GBA1, GBF1, GCC1, GCC2, GCNT3, GDAP2, GDI2, GEMIN4, GEMIN5, GEMIN6, GEMIN7, GEMIN8, GET1, GFOD3P, GGACT, GGH, GGPS1, GID4, GIGYF2, GIN1,
GINS1, GINS2, GINS4, GK5, GLG1, GLO1, GLRX3, GLT8D1, GLYR1, GMCL1, GMEB2, GMFB, GNAI3, GNAL, GNB1L, GNB2, GNPTG, GNS, GOLGA1, GOPC, GORAB, GPALPP1, GPATCH4, GPATCH8, GPBP1,
GPD1, GPN3, GPR135, GPR63, GPS1, GPX4, GRIK4, GRN, GRWD1, GSDMD, GSR, GTF2F1, GTF2H1, GTF2H5, GTF3C5, GTSE1-DT, GUSBP1, H2AC12, H2AC15, H2AC16, H2AC17, H2AC8, H2AJ, H4C1, H4C4,
HABP4, HACD3, HARS1, HAUS2, HAUS3, HAUS5, HCFC2, HDAC1, HDLBP, HEATR1, HEATR5B, HECTD3, HELQ, HEY2, HIBADH, HIF1AN, HIKESHI, HIPK1, HJURP, HLA-E, HLCS, HM13, HMBS, HMG20A, HMGB3,
HMGCS1, HMGN1, HMGN3, HMGN5, HNRNPA1L2, HNRNPA3, HNRNPAB, HOGA1, HOXC9, HPS1, HPS3, HSBP1L1, HSD17B11, HSD17B6, HSF2BP, HSPA13, HSPA5, HSPA9, HTR7P1, HUS1, HYCC1, HYKK, ID1, IDH3B, IDS,
IFI30, IFT122, IFT140, IFT38, IFT52, IFT56, IFT80, IFT88, IGF2R, IGHMBP2, IKZF3, IKZF5, IL4I1, IL6ST, IMPACT, IMPDH2, INAFM1, INIP, INO80B, INO80B-WBP1, INPP5J, INTS10, INTS13, INTS14, INTS5,
IP6K2, IPO11, IPPK, IQCH, IQGAP3, IRF1, IRF9, ISG20, ISOC2, IST1, ITPR1, JADE1, JADE2, JAK3, JAKMIP1, JMY, KANK1, KANSL2, KARS1, KAT2A, KATNIP, KBTBD6, KBTBD7, KCNG3, KCTD18,
KCTD5, KDF1, KDM3B, KDM4C, KHDRBS3, KHNYN, KIAA0586, KIAA0753, KIAA1143, KIAA1191, KIAA1328, KIAA1586, KIF15, KIF16B, KIF23, KIF2C, KIF5B, KLC4, KLF3, KLF5, KLHDC4, KLHDC8B, KLHL21, KLHL22, KLHL23,
KLHL25, KLHL9, KRT8, KYAT1, L2HGDH, L3MBTL2, LACTB, LACTB2, LARS1, LBR, LCA5, LCMT1, LGMN, LHPP, LIMK2, LINC00324, LINC00574, LIPG, LMAN2, LMAN2L, LMBR1L, LMLN, LMNB1, LMTK2, LNPK,
LOC100128338, LOC100128788, LOC100130581, LOC100131496, LOC100133091, LOC100134868, LOC100272217, LOC100286844, LOC100287015, LOC100287177, LOC100287314, LOC100288846, LOC100289361, LOC100289561, LOC100294362, LOC100499227, LOC100499467, LOC100505549, LOC100505715, LOC100505933, LOC100506714, LOC100506866, LOC100507086, LOC100507173, LOC100507240,
LOC100507266, LOC100507300, LOC100507466, LOC100507589, LOC100630923, LOC146336, LOC148189, LOC148709, LOC150776, LOC153684, LOC253039, LOC254128, LOC283050, LOC283104, LOC284648, LOC285074, LOC285084, LOC340544, LOC400548, LOC440288, LOC440900, LOC643037, LOC643339, LOC643770, LOC646762,
LOC728613, LOC730668, LOC84931, LONRF3, LPP-AS2, LRATD1, LRCH3, LRG1, LRPAP1, LRRC14, LRRC36, LRRC57, LRRC59, LRRC75B, LRRC8D, LRRC8E, LRSAM1, LSM1, LSM10, LSM3, LSM4, LSM7, LTO1, LYRM2, LYRM4,
LYSMD1, LYSMD4, LZTFL1, MAD2L1BP, MAF1, MAGEH1, MAK, MALSU1, MAN1B1, MANBA, MAP3K4, MAPK8IP1, MAPKAPK3, MAPKBP1, MARCHF7, MARF1, MARK3, MASP2, MAST4, MB21D2, MBTPS2, MCAT, MCCC1, MCIDAS, MCM2,
MCM5, MCPH1, MCTS2, MDN1, MDP1, ME2, MED11, MED15, MED18, MED22, MED27, MED4, MED8, MED9, METAP1D, METTL15, METTL2B, METTL3, METTL6, MFAP1, MFGE8, MFSD1, MGC12916, MGC72080, MGST1,
MICALL2, MID1IP1, MIDEAS, MIEF1, MIEF2, MIGA1, MIMS1, MINDY2, MIPEP, MIR1292, MIR3190, MIR320A, MIR3649, MIR3676, MIR3917, MIR4437, MIR4470, MIR4515, MIR4522, MIR564, MIR574, MIR612, MIR658, MIS18BP1, MIX23,
MKI67, MKNK2, MKRN2, MLF1, MLH1, MLLT10P1, MMAA, MMAB, MMUT, MND1, MNS1, MNX1, MOB3B, MOCS1, MOGAT1, MOGS, MON1B, MOSPD2, MPHOSPH8, MPI, MPP1, MPZL1, MPZL3, MRFAP1L1, MRM1,
MRM2, MRPL14, MRPL17, MRPL20, MRPL22, MRPL28, MRPL37, MRPL38, MRPL39, MRPL44, MRPL45, MRPL45P2, MRPL47, MRPL52, MRPL9, MRPS15, MRPS18A, MRPS21, MRPS24, MRPS25, MRPS26, MRPS33, MRPS35, MRPS9, MRTFA,
MRTFB, MSMO1, MST1, MT1IP, MTHFD1, MTIF2, MTR, MTRR, MXI1, MYEF2, MYG1, MYO5C, MYORG, N4BP1, N4BP2L2, NAA15, NAA16, NAA25, NAA30, NAA50, NAA60, NAMPT, NANS, NARS1, NAT9,
NBAS, NBR2, NCAPG2, NCKAP1, NCKIPSD, NCOA2, NCOR1, NCR3LG1, NCSTN, NDOR1, NDUFA1, NDUFA2, NDUFA3, NDUFA7, NDUFAF1, NDUFAF7, NDUFB10, NDUFB4, NDUFB6, NDUFB7, NDUFC1, NDUFS4, NDUFV1, NECTIN3, NEK1,
NEK10, NEK5, NEK9, NELFA, NEMF, NFKB1, NFKBID, NFKBIZ, NFRKB, NHLRC2, NHP2, NHSL1, NICOL1, NIFK, NKAPD1, NKD1, NLE1, NLRC4, NMB, NOAZFP, NOL12, NOM1, NOP10, NOP14, NOP58,
NOPCHAP1, NPAS2, NPB, NPC1, NPHP4, NPLOC4, NPRL3, NR1I3, NRAS, NRDC, NRGN, NSDHL, NSG2, NSMCE2, NSMCE4A, NSUN5, NSUN7, NT5C2, NTHL1, NTPCR, NUDC, NUDT1, NUDT13, NUDT17, NUDT8,
NUF2, NUP107, NUP188, NUP43, NUP85, NUP93, NUP98, NXF1, NXPH3, OAS3, OAT, OAZ1, OCRL, OFD1, OGFOD1, OGFOD3, OPA1, OR51B5, ORC5, OSGEP, OST4, OTUD3, OTUD7B, OVCA2, OXNAD1,
P4HA1, PABPC1L, PABPC4, PACC1, PAK5, PALB2, PAN2, PAN3-AS1, PANK1, PAPOLA, PARM1, PBK, PCGF6, PCNP, PCOLCE2, PCSK7, PCYOX1L, PDCD2L, PDGFC, PDIA3, PDLIM5, PDLIM7, PDP1, PDP2, PDS5A,
PDXK, PEAK3, PEBP1, PEDS1, PEDS1-UBE2V1, PEX11A, PEX12, PEX13, PEX19, PEX6, PFAS, PFDN4, PGAP3, PGBD4, PGF, PHC3, PHETA1, PHKA2, PHKG2, PHLDA3, PIAS3, PIGA, PIGC, PIGG, PIGL,
PIGN, PIGP, PIH1D1, PILRB, PIM3, PIN4, PITPNA, PKIG, PLEKHA1, PLOD1, PLPP5, PLS1, PLXNB2, PMPCA, PMVK, PNN, PNPT1, PNRC1, POFUT1, POFUT3, POLA1, POLD3, POLE4, POLH, POLI,
POLK, POLR1C, POLR1E, POLR2C, POLR2F, POLR2J3, POLR3GL, POLR3H, POP4, POP5, POR, POT1, POU4F1, PPCDC, PPHLN1, PPIB, PPID, PPIH, PPM1G, PPM1K, PPP1CC, PPP1R12B, PPP1R15A, PPP1R35, PPP1R42,
PPP1R7, PPP1R8, PPP2R3C, PPP2R5B, PPP2R5E, PPP4C, PPWD1, PQBP1, PRDX2, PRDX4, PRECSIT, PRIM2, PRKAB1, PRKAG1, PRMT3, PRMT5, PRORSD1P, PRP4K, PRPF38A, PRPF6, PRPS1, PRR18, PRR5-ARHGAP8, PRUNE1, PSENEN,
PSIP1, PSMA6, PSMB4, PSMB7, PSMC3, PSMC3IP, PSMD4, PSMD6, PSMD7, PSMD9, PSME2, PSME3, PTAR1, PTBP1, PTCD1, PTDSS2, PTGER3, PTGES3, PTPN6, PTPRM, PTPRN2, PTRHD1, PUS3, PWP1, PWWP2A,
PXDC1, PYGB, PYGO2, QARS, QDPR, QKI, QRSL1, R3HCC1L, RAB18, RAB1B, RAB23, RAB39B, RAB3D, RAB5C, RAB5IF, RABAC1, RABGAP1, RABGAP1L, RABGGTA, RABGGTB, RABL2A, RAC1, RAD18, RAD51B, RAD52,
RAD54B, RAD54L, RAD9A, RAD9B, RANBP6, RAP1A, RAP2B, RAPGEF3, RAPGEF6, RARB, RARRES2, RARS1, RB1, RBBP6, RBM19, RBM22, RBM28, RBM33, RBM4, RBM45, RBM5, RBPJ, RBSN, RCC1L, RCE1,
RECQL, REEP4, RELL2, RELT, REPS1, RERE, RERG, REXO2, RFC4, RFT1, RFWD3, RFX1, RFXAP, RGMB, RGS2, RHBG, RHOA, RIDA, RIN1, RIPK4, RMND5B, RND1, RNF114, RNF123, RNF130,
RNF144B, RNF169, RNF19A, RNF214, RNF216, RNF216P1, RNF31, RNF7, RNGTT, RP2, RPA1, RPA2, RPAP1, RPF2, RPL10, RPL13, RPL21, RPL21P28, RPL22, RPL23A, RPL24, RPL30, RPL35A, RPL37, RPL41,
RPLP0P2, RPP38-DT, RPRD1B, RPS10, RPS10-NUDT3, RPS15, RPS16, RPS20, RPS23, RPS26, RPS27, RPS29, RPS3, RPS6, RPS6KB1, RPS8, RPTOR, RPUSD2, RRAGA, RREB1, RRM2, RRN3, RRP7BP, RRP8, RSAD1,
RSBN1, RSPH14, RSPRY1, RSRC2, RTCB, RTF2, RUVBL1, S100A1, SAAL1, SACK1D, SAP25, SAP30L, SAPCD2, SARNP, SART1, SASS6, SAXO6, SAYSD1, SBDS, SCAMP3, SCAND2P, SCARB2, SCFD1, SCFD2, SCML2,
SCO1, SCRN2, SCRN3, SCYL3, SDCBP, SDHA, SDHAF4, SDHB, SDHD, SEC11C, SEC14L1, SEC16A, SEC22B, SEC23IP, SEC31B, SEC61A1, SEC61G, SECISBP2L, SELENOK, SELENOW, SEMA4C, SENP6, SENP7, SEPTIN10, SEPTIN7,
SERP1, SERPINB8, SERTAD3, SETDB1, SEZ6, SF3A3, SF3B1, SF3B5, SFXN3, SGCE, SGK3, SGO1, SGSM3, SH3BGR, SHMT1, SIN3B, SIPA1L3, SIRT2, SIT1, SKIC8, SLC12A6, SLC12A7, SLC16A10, SLC17A9, SLC1A5,
SLC20A2, SLC25A16, SLC25A19, SLC25A23, SLC25A27, SLC25A37, SLC25A4, SLC25A53, SLC2A4, SLC30A5, SLC31A1, SLC31A2, SLC33A2, SLC35A2, SLC35A5, SLC35B4, SLC35G1, SLC37A3, SLC37A4, SLC38A9, SLC39A11, SLC39A14, SLC3A2, SLC5A3, SLC66A1,
SLC68A1, SLC9B1, SLIRP, SLTM, SLU7, SMAD4, SMAD5, SMAD6, SMAD9, SMARCA4, SMCHD1, SMCR8, SMG7-AS1, SMG8, SMIM13, SMIM29, SMOC1, SMUG1, SMYD2, SNAPC2, SNAPC3, SNHG11, SNHG20, SNHG7, SNHG8,
SNHG9, SNIP1, SNORD116-29, SNRNP40, SNRNP48, SNU13, SNX2, SNX5, SNX9, SOAT2, SOCS5, SP100, SP140L, SPAG5-AS1, SPAG8, SPATA33, SPCS2, SPECC1, SPEF1, SPEF2, SPG21, SPIN3, SPNS1, SPPL2B, SPRY1,
SPRYD4, SPSB2, SPTLC3, SPTY2D1, SQLE, SRARP, SRBD1, SRF, SRFBP1, SRRD, SRRM3, SRSF3, SS18L1, SS18L2, SSBP1, SSBP3, SSC4D, SSNA1, SSR2, SSR3, SSU72, ST3GAL5, STAG3L4, STAM, STARD5,
STEAP3, STEEP1, STK16, STK36, STK38, STK38L, STMN1, STOM, STOML2, STT3A, STX10, STX2, STYK1, STYXL1, SULT1C4, SUMO2, SUMO3, SUOX, SUPT6H, SUPV3L1, SURF2, SUSD3, SUZ12, SVIP, SVOP,
SWI5, SWSAP1, SYNCRIP, SYNJ1, SYNJ2BP, SYNJ2BP-COX16, SYNRG, SYS1-DBNDD2, SYTL1, SZT2, TACO1, TAF1, TAF13, TAF1B, TAF1D, TAF5, TAF9B, TAFA4, TAMM41, TARDBP, TASP1, TATDN2, TATDN3, TBC1D12, TBC1D13,
TBC1D15, TBC1D4, TBCCD1, TBK1, TBL1XR1, TBL2, TBX1, TCEA1, TCEANC2, TCF12, TCHP, TCTN2, TDP2, TECPR2, TEDC2, TEP1, TERF2, TERF2IP, TESMIN, TET2, TEX22, TEX9, TFF3, TGDS, THADA,
THAP2, THAP5, THAP7-AS1, THBS1, THOC1, THOC5, THSD1P1, TIGAR, TIMM17A, TIMM8B, TINF2, TLE6, TLN1, TLNRD1, TM6SF2, TM9SF2, TMCO1, TMEM106C, TMEM126A, TMEM126B, TMEM129, TMEM131, TMEM14A, TMEM14B, TMEM14C,
TMEM161A, TMEM170A, TMEM183A, TMEM183BP, TMEM184C, TMEM208, TMEM214, TMEM219, TMEM234, TMEM245, TMEM25, TMEM250, TMEM256, TMEM256-PLSCR3, TMEM37, TMEM41A, TMEM41B, TMEM50B, TMEM67, TMEM68, TMEM72-AS1, TMEM87A, TMEM8B, TMEM94, TMLHE,
TMPO, TNFRSF21, TNPO1, TOMM22, TOMM6, TOMM70, TOP3B, TOR1A, TOR1AIP2, TOR2A, TP53BP2, TP53INP2, TPD52L1, TPD52L2, TPGS1, TPK1, TPPP3, TPRKB, TPT1, TRAF6, TRAM1, TRAP1, TRAPPC11, TRAPPC14, TRAPPC2,
TRAPPC5, TRIM25, TRIM35, TRIM37, TRIM4, TRIP4, TRMT1, TRMT10C, TRMT2A, TRMT5, TRNAU1AP, TROAP, TSEN2, TSLIG2, TSLIG3C, TSPAN15, TSR3, TTC14, TTC21B, TTC4, TTF1, TTLL4, TUBG2, TUBGCP6, TUFM,
TUFT1, TWF1, TXN, TXNDC12, TXNDC16, TXNDC17, TXNRD3, TYW1, U2AF1, U2AF2, UBA1, UBA2, UBAC2-AS1, UBAP1, UBE2A, UBE2D1, UBE2G2, UBE2I, UBE2L3, UBE2Q2P2, UBE2S, UBE2T, UBE2V1, UBE2W, UBE3C,
UBE4A, UBFD1, UBL5, UBL7, UBQLN1, UBXN7, UCK1, UEVLD, UGDH, UGGT1, UGGT2, ULBP3, UNC13B, UNC45A, UNC79, UNK, UPF3B, UPRT, UQCRB, UQCRC1, UQCRFS1, UQCRQ, URGCP-MRPS24, UROC1, UROD,
USF1, USP30, USP38, USP46, USP8, UTP23, UTP25, UTP4, UVSSA, VAMP1, VAPA, VASN, VCL, VCPKMT, VDAC3, VGLL3, VIL1, VMA12, VMAC, VNN3P, VPS11, VPS18, VPS33A, VPS33B, VPS35L,
VPS41, VTA1, VTRNA1-2, VTRNA1-3, VWCE, WARS1, WARS2, WASF2, WASHC5, WDFY1, WDPCP, WDR24, WDR31, WDR35, WDR53, WDR54, WDR59, WDR7, WFS1, WIPI2, WIZ, WRAP53, WWP1, XPNPEP3, XPO4,
XRCC5, XRRA1, XYLB, YAE1, YIPF2, YIPF3, YJU2, YJU2B, YWHAH-AS1, ZBBX, ZBED8, ZBED8L, ZBTB10, ZBTB14, ZBTB24, ZBTB3, ZBTB37, ZC2HC1C, ZC3H10, ZC3H13, ZC3H7B, ZC3HC1, ZCCHC4, ZCCHC8, ZDBF2,
ZDHHC13, ZDHHC9, ZER1, ZFAND2A, ZFP1, ZFP2, ZFP37, ZFP69, ZFPL1, ZFYVE1, ZKSCAN1, ZKSCAN8, ZMAT2, ZMAT3, ZMPSTE24, ZMYM1, ZMYM2, ZNF107, ZNF112, ZNF133, ZNF136, ZNF14, ZNF143, ZNF148, ZNF160,
ZNF17, ZNF195, ZNF202, ZNF214, ZNF217, ZNF221, ZNF224, ZNF225, ZNF227, ZNF23, ZNF230, ZNF25, ZNF256, ZNF280D, ZNF284, ZNF286A, ZNF3, ZNF300, ZNF32, ZNF324B, ZNF333, ZNF334, ZNF343, ZNF354B, ZNF37BP,
ZNF394, ZNF396, ZNF397, ZNF41, ZNF410, ZNF416, ZNF419, ZNF425, ZNF430, ZNF432, ZNF44, ZNF442, ZNF443, ZNF449, ZNF45, ZNF451, ZNF493, ZNF507, ZNF519, ZNF526, ZNF529, ZNF530, ZNF543, ZNF563, ZNF573,
ZNF584, ZNF593, ZNF595, ZNF600, ZNF607, ZNF614, ZNF620, ZNF625, ZNF625-ZNF20, ZNF626, ZNF629, ZNF668, ZNF675, ZNF689, ZNF703, ZNF71, ZNF718, ZNF724, ZNF737, ZNF749, ZNF76, ZNF763, ZNF767P, ZNF774, ZNF776,
ZNF781, ZNF784, ZNF786, ZNF791, ZNF805, ZNF830, ZNF844, ZNF845, ZNF850, ZNF860, ZNF878, ZNF91, ZNF92, ZNF93, ZNG1A, ZPR1, ZRANB3, ZSCAN12, ZSCAN16, ZSCAN21, ZSCAN25, ZSWIM6, ZW10, ZXDC
